Gene list: locomotion reduced WBPhenotype:0001213
Species: Caenorhabditis elegans
Database: WormEnrichr library RNAi Phenotypes WormBase 2018
Set type: genes associated with a phenotype

Genes (50):
- acs-20 (long-chain-fatty-acid--CoA ligase)
- atn-1 (Alpha-actinin, sarcomeric)
- bar-1 (Beta-catenin/armadillo-related protein 1)
- cdc-42 (Cell division control protein 42 homolog)
- cox-5B (COX5B-domain-containing protein)
- cst-1 (Serine/threonine-protein kinase cst-1 37kDa subunit)
- cst-2 (Serine/threonine-protein kinase cst-1)
- cua-1 (P-type Cu(+) transporter)
- cyp-13A4 (Putative cytochrome P450 CYP13A4)
- cyp-13A5 (Putative cytochrome P450 CYP13A5)
- daf-16 (Forkhead box protein O)
- deb-1 (Vinculin)
- exc-14 (RING-type domain-containing protein)
- F32F2.4 (HutD family protein)
- fat-2 (Delta(12) fatty acid desaturase fat-2;Fatty acid desaturase)
- fat-6 (Delta(9)-fatty-acid desaturase fat-6)
- fat-7 (Delta(9)-fatty-acid desaturase fat-7)
- hgap-2 (Ral GTPase-activating protein subunit alpha/beta N-terminal domain-containing protein;Rap-GAP domain-containing protein)
- hsf-1 (Heat shock transcription factor hsf-1)
- mag-1 (Protein mago nashi homolog)
- mdt-15 (Mediator of RNA polymerase II transcription subunit 15)
- npr-2 (G-protein coupled receptors family 1 profile domain-containing protein)
- pals-22 (Retrotrans_gag domain-containing protein)
- pals-25 (Protein containing ALS2cr12 (ALS2CR12) signature)
- pat-2 (Integrin alpha pat-2)
- pat-3 (Integrin beta pat-3)
- pat-4 (Integrin-linked protein kinase homolog pat-4)
- pat-6 (Paralyzed arrest at two-fold protein 6)
- pqn-96 (Prion-like-(Q/N-rich) domain-bearing protein 96)
- ptr-23 (SSD domain-containing protein)
- sacm-1L (Phosphatidylinositol-3-phosphatase SAC1)
- sbp-1 (Processed sterol regulatory element binding protein sbp-1)
- spg-7 (AFG3-like protein spg-7)
- srd-42 (Serpentine Receptor, class D (Delta))
- tbc-7 (Rab-GAP TBC domain-containing protein;TLDc domain-containing protein)
- tlf-1 (TATA box-binding protein-like 1)
- tln-1 (FERM domain-containing protein;I/LWEQ domain-containing protein;Talin central domain-containing protein)
- top-1 (DNA topoisomerase 1)
- uig-1 (PH domain-containing protein;Protein vav)
- unc-112 (Protein unc-112)
- unc-120 (Serum response factor homolog)
- unc-52 (Basement membrane proteoglycan;Basement membrane-specific heparan sulfate proteoglycan core protein;Ig-like domain-containing protein)
- unc-60 (Actin-depolymerizing factor 2)
- unc-82 (Protein kinase domain-containing protein)
- unc-89 (Muscle M-line assembly protein unc-89)
- unc-95 (LIM domain-containing protein unc-95)
- unc-97 (LIM domain-containing protein unc-97)
- vps-33.1 (Vacuolar protein sorting-associated protein 33A)
- wip-1 (WH2 domain-containing protein)
- zyx-1 (Zyxin)
